Organism: Drosophila melanogaster
Source: FlyEnrichr library GO Molecular Function 2018
Set type: genes annotated to a Gene Ontology molecular function

Genes (32):
BBS4, cana, CG14535, CG32318, cid, cmet, cos, Dhc64C, Kap3, Khc, Khc-73, Kif19A, Kif3C, Klc, Klp10A, Klp31E, Klp3A, Klp54D, Klp59C, Klp59D, Klp61F, Klp64D, Klp67A, Klp68D, Klp98A,
milt, ncd, neb, nod, pav, sub, unc-104

Gene list: microtubule motor activity (GO:0003777)
